Gene set: Kidney-L1-Principal
Species: Homo sapiens
Database: Enrichr library Azimuth 2023
Set type: marker genes of a cell type
Resource: https://azimuth.hubmapconsortium.org/

Genes (9):
- ABTB2 (ankyrin repeat and BTB domain containing 2)
- ANK3 (ankyrin 3)
- EYA4 (EYA transcriptional coactivator and phosphatase 4)
- GATA3 (GATA binding protein 3)
- GRIP1 (glutamate receptor interacting protein 1)
- MECOM (MDS1 and EVI1 complex locus)
- PAPPA (pappalysin 1)
- PRKAG2 (protein kinase AMP-activated non-catalytic subunit gamma 2)
- TOP6BL (TOP6B like initiator of meiotic double strand breaks)
